GO term: titin-telethonin complex
Species: Mus musculus
Database: Gene Ontology annotations
Description: A protein complex formed between the N-terminus of the giant sarcomeric filament protein titin and the Z-disk ligand, telethonin. The complex is part of the Z-disk of the skeletal and cardiac sarcomere. Telethonin binding to titin might be essential for the initial assembly, stabilization and functional integrity of the titin filament, and hence important for muscle contraction relaxation in mature myofibrils.
Identifier: GO:1990733
Parent terms: is a protein-containing complex; part of Z disc
Aspect: cellular component
Evidence codes: IEA electronic annotation; ISO sequence orthology

Genes annotated directly (2):
- Tcap (titin-cap): part of, IEA; ISO
- Ttn (titin): part of, ISO
